Organism: Drosophila melanogaster
Source: Alliance of Genome Resources curated wild-type expression

Genes expressed here (9):
- CG6867 (uncharacterized protein): (embryonic stage 16, RNA in situ) PMID:17764943
- Drl-2 (Derailed 2): (embryonic stage 16, RNA in situ) PMID:17764943
- ko (knockout): (embryonic stage 16, RNA in situ) PMID:17764943
- Poxm (Pox meso): (embryonic stage 16, in situ reporter) PMID:17942482
- sd (scalloped): (embryonic stage 12, immunohistochemistry) PMID:23389965; (dorsal closure stage, immunohistochemistry) PMID:23389965; 4 more
- Sulf1 (Sulfated): (embryonic stage 16, RNA in situ) PMID:17764943
- tey (teyrha-meyrha): (embryonic stage 15, in situ reporter) PMID:20708593
- vg (vestigial): (embryonic stage 15, immunohistochemistry) PMID:18987343; (embryonic stage 14, immunohistochemistry) PMID:18987343; 5 more
- Wnt4 (Wnt oncogene analog 4): (embryonic stage 16, RNA in situ) PMID:17764943

Further genes annotated to more specific terms (10):
Tl side-VI CaMKII Ip6k mtSSB ago nau NT1 caps spz5

Structure: muscle cell of ventral longitudinal muscle 1
Any muscle cell (FBbt:00005074) that is part of some ventral longitudinal muscle 1 (FBbt:00059151).
Identifier: FBbt:00110301
Synonyms: VL1 muscle cell
Parent terms: is a ventral longitudinal muscle cell; part of ventral longitudinal muscle 1
Child terms with annotated genes: muscle cell of A1-7 ventral longitudinal muscle 1 (12)
